Organism: Gallus gallus
Source: Gene Ontology annotations
Aspect: molecular function
Evidence codes: IEA electronic annotation

Genes annotated directly (2):
- PNPLA2 (patatin like phospholipase domain containing 2): enables, IEA
- PNPLA4 (patatin like phospholipase domain containing 4): enables, IEA

GO term: mono-olein transacylation activity
Catalysis of the reaction: mono-olein + mono-olein = diolein + glycerol. Mono-olein, also known as mono-oleoylglycerol, is the monoglyceride formed from oleic acid, 9-octodecenoic acid; diolein is also known as dioleoylglycerol.
Identifier: GO:0051264
Synonyms: acyl-CoA-independent mono-olein transacylation; MOG transacylation; mono-oleoylglycerol O-acyltransferase activity; mono-oleoylglycerol transacylase activity; monoolein transacylation; monooleoylglycerol O-acyltransferase activity
Parent terms: is a acylglycerol O-acyltransferase activity
